GO term: guanylyltransferase activity
Species: Rattus norvegicus
Database: Gene Ontology annotations
Description: Catalysis of the transfer of a guanylyl group to an acceptor.
Identifier: GO:0070568
Parent terms: is a nucleotidyltransferase activity
Child terms with annotated genes: RNA guanylyltransferase activity (2); protein guanylyltransferase activity (2); fucose-1-phosphate guanylyltransferase activity (1); GDP-D-glucose phosphorylase activity (1)
Aspect: molecular function
Evidence codes: IEA electronic annotation; ISO sequence orthology

Genes annotated directly (2):
- Tent4a (terminal nucleotidyltransferase 4A): enables, IEA; ISO
- Tent4b (terminal nucleotidyltransferase 4B): enables, ISO

Further genes annotated to more specific terms (6):
Thg1l, Fpgt, Rngtt, Gdpgp1, Zbtb8os, Rtcb
